# PMC10006233-41467 2023 36824 MOESM4 ESM.xlsx-Proteome P-Intracellular Proteome Mass-Spec Analysis P HS-5 LYNKO Vs LYNWT MAP3K14

Organism: Homo sapiens
Source: Enrichr library Rummagene kinases
Set type: gene sets mined from supplementary tables of open-access papers
Resource: https://rummagene.com/

Genes (1883):
JPT2 RPS4X SET IPO7 RHOC NME2 COPS3 FASN AKR1A1 DARS1 SMC1A GALK1 SART1 ETFB LMNB2 TUBB4B EHD1 P4HB H1-5 NUP160 PLS3 BZW2 OAT GORASP2 UBXN1
RSU1 CAST SMC4 IARS1 SF3B1 SMS NAA15 RAD23B CORO1B HMGCS1 IMMT DDX21 WDR1 PAIP1 DDX23 PAXX TXNDC5 RPL30 NHLRC2 INTS5 UQCRC2 UGDH NCAPD2 GPS1 COPZ1
MMP1 EPB41L2 IST1 RPS6 RPS25 H1-10 ARPC1A PSMB4 TEX10 PGK1 CNOT12 TOR1B DEK ATP5MG TUBB3 IPO9 PRPF19 UBA1 CLTA SEC23B NCKAP1 MYG1 DPP3 TPM3 HNRNPL
PRDX3 HSPA5 NT5DC1 RPP30 COPE LANCL1 LMAN2 ARFIP1 NACA RPL35A ECI1 SUGT1 PPP2CA NIFK TBC1D2 OTUB1 CAND1 GPI DDX50 GDI1 RAB13 EZR CAPNS1 CEP250 APOL1
PTGS2 CAVIN3 SPCS1 GBP2 BCLAF1 MARCKS HSP90AA4P RAB1C IGF2R CYB5B SEPTIN7 DARS2 AP1B1 H1-2 ALDH9A1 POLDIP2 DUT SDHA YLPM1 FLNB HYOU1 TUBG2 QTRT1 MAP2K2 DHX36
CDC42BPB COL6A3 AKR7A3 PSMA6 TOP1 GAPVD1 ST13P5 RAP2B WASHC5 TPI1 TBC1D15 PDIA3 RPL28 GOLIM4 SLC25A13 MYO1B SF3A1 MYL12A EDC4 SP100 DHX30 UTS2 SPTAN1 PSMD7 PPIF
CTBP2 RACK1 ETFA PRDX5 MRPS27 LSM4 NFATC2IP BOLA2 GLUD2 ACACA ACADVL OSBPL3 MRTO4 NPM1 ETF1 HDAC1 IDH2 USP11 RPL23A PMM2 ATG7 G3BP1 KPNA4 PARP4 NUP214
LTA4H ELOC FDPS RAP1B DNAJB11 PRKDC DDX1 CTTN YKT6 MYDGF SOD2 GOT2 ECPAS RPS23 MMP3 PFKL PSMD5 EIF3F AP3M1 CHCHD3 HK1 ALDH18A1 TBCB MRPL28 SRPRA
DHX9 PRPS2 DHRS7 PPP3CA NSF PSMC6 STRAP TRAP1 ARHGDIA COX5B HMGA2 TNPO1 PABPN1 VAT1 ARPC1B EIF3B EIF2S3B ATP2A2 TXLNA TSLIG3B SMC2 ELMO2 UBE2L3 PGD PSMD6
RAD50 TMED10 TALDO1 SEPTIN2 SRP68 PUF60 EMD TMX3 WARS1 FAM114A1 VASP HDLBP MAT2B ICAM1 GFPT1 DNMT1 WDR11 HAT1 NUDC PKM PCYOX1 CCT3 SLC25A24 PIGK MOV10
XPOT GDI2 BID SMU1 ITGB1 TPP1 PPP1R18 GNL1 RER1 DIDO1 LONP1 NPEPPS FSCN1 FH S100A16 CCT8 ARPC4 SFN HECTD1 SQSTM1 LAMC1 SNURF EIF2AK4 RPL27A PGAM1
RIMOC1 VAPB COX4I1 UROD PABPC3 CYCS EIF5 CRK SYNPO TMA7 LASP1 EIF2S2 LUC7L2 KTN1 NQO1 IMPDH2 ENSA NAA50 GALE SMARCA4 MYL9 LGMN NSDHL RCC2 CHD4
DLAT NAP1L1 HMGB1 SERPINH1 DKC1 PRDX4 STT3B TUBA4A PRMT5 SERPINB1 GLMN LDHA MRPL11 RPS16 TUBB RCN1 PRXL2A BCAS2 GSS UQCRC1 SEC24D RBMX THY1 UBXN7 TRIP12
RAB10 PSME2 IKBIP CCDC6 MAP3K20 DDX17 DNAJC13 DDTL BLVRA CTSD UBAP2L EEF2 GFUS ATP6V1E1 MMP14 MANF PPP1R7 MBOAT7 MACROH2A1 AP2M1 GNB1 FUBP1 TCERG1 SSB COTL1
FGF2 IPO4 DERL1 FARSA NT5E RAB34 CDK2 AAAS USP39 VARS1 TCP1 ACOT1 NT5C2 RPL13A HSPD1 OPA1 HNRNPA1L3 UQCRB GGH PSMD13 BAX TRIM25 ERP44 BCL2L13 RPL38
AP2A1 NOP56 GRHPR NME2P1 MCMBP MYH10 SFXN3 BZW1 INF2 CCT5 HSP90AB3P PDHA1 VAPA AP2S1 NAGK DPYSL2 ATG3 WASHC2A PNP EEF1A1 MAGOHB ATP6V1B2 RPS5 TPT1P8 P4HA1
RPL24 TGOLN2 ADNP DNAJA1 SRRT P3H1 TUBB6 HNRNPA0 IFIT2 IPO5 ASPH GNS ESD LRRC59 LRRC47 UQCRFS1P1 FABP5 RPS26 YBX3 CFL2 CPSF7 MTREX HNRNPF RPS17 PARK7
HSD17B12 LPCAT1 HMGA1 EIF5AL1 ABCE1 GALNT2 PHB1 XRCC6 DRG2 ANP32CP HADHA PSMB2 PSMD1 ATP5F1C MRPL21 MYO1E RIN1 CRYBG1 GMFB S100A13 SNRNP200 CCDC47 LRPAP1 SETSIP STAT1
BUB3 STAT3 GIGYF2 RAB1A PAPOLA RPN2 CIRBP EIF2AK2 DST PDXDC2P PRKCSH RBM25 MCM3 EIF2B5 SRSF2 PTPN11 GNAI2 EGFR GSPT1 AK2 PDCD11 NAP1L4 GLRX3 TMED4 GRPEL1
CFL1 LDHB PSMB6 HNRNPC RCC1 NDRG3 NDUFS3 UBE2NL GSTM3 TLN1 NPLOC4 OGA PIGU PSMD14 GFPT2 TMPO PSPC1 RPLP1 COX6C PLEC CNOT9 LOX EPB41L3 PA2G4 SH3KBP1
CPNE1 MYL6 INPPL1 EIF1AY WNK1 ARFGAP2 MAPRE1 MGST1 PSMD9 SMAD3 COPS5 TSG101 ALDH1A3 MDH1 ARHGAP29 HDGF METTL13 RASA1 POLR2B SMC3 SFPQ LAP3 GNG12 RPS20 UBXN4
H2AC4 SPCS3 AK1 MRPL37 PGLS GET3 LARP1 COPB2 PLCB3 SPAG9 TPM1 YBX1 CCAR1 MAPK1 ALDOA CD44 MCM4 S100A10 GLO1 GTF2I HEATR1 FKBP1A PDCD6 PEPD PSMC5
ALYREF MTDH CAPN1 ADSS2 RRBP1 BCCIP DDX24 TXNL1 GNPDA1 RAI14 ALDH1B1 SSRP1 RPL9 AP3S1 BRD4 CANX ESYT2 PPM1G BAZ1B SEC24C HNRNPH3 GSN MCM6 RPL27 SAMM50
G6PD ACTR1A AKAP12 CSNK2A1 TRAPPC1 VAMP3 EEF1A1P5 HM13 RPS9 SQOR USP5 DDX19A FUBP3 EIF2A PCBP2 ZFR RNH1 MTHFD1L FLII ACSL4 RPL36 AMPD2 ACIN1 ANPEP ADD3
FMNL3 HSPA8 UBE2L5 OGFR MELTF RPS8 SLK EFTUD2 ACTN4 IMPA1 WDR5 H3C15 ATP1B3 MAP1B MAP4K4 P3H3 RABGAP1 SLC3A2 AP3B1 NDUFS1 DYNLT1 AHNAK XRCC1 M6PR RPL26
NNT PFAS DYNC1H1 OAS3 IDH1 SCO1 SMARCA5 ANXA11 MPDU1 TMCO1 PPP2R2A SERPINB2 CBR1 TOR1AIP1 PSMD3 DDX39B ARF4 NOLC1 ESYT1 ACTA1 UQCRFS1 ERH STEAP3 NFKB2 NCSTN
VCP CCT4 STK25 CLINT1 IK NPM3 RPL6 UCHL1 DDX3X SF3B6 ACTN1 PTRH2 MMS19 LRPPRC GNPNAT1 RANBP2 ATXN2L CCT2 SNRPA1 HSD17B10 DYNC1I2 DDRGK1 WDR18 UBQLN1 TOMM22
SURF4 SNRPF RPL11 BOLA2B ACBD3 PRPF40A MCM7 MRPS34 EIF3K RNF213 PLCG1 SUPT6H DAB2 CTSA GNA11 H2AC7 TUBB4A ATP2B1 WASHC2C XRN2 CD47 EIF3E NIBAN1 BAG6 BCAT1
PARVA DDX52 CCNB1 BLVRB CALU RFC4 UFL1 NCLN IDE GSDME PDCD5 ACO2 TIPRL SF3B3 SRPRB COPS2 SNX3 ARL6IP5 OSBPL8 SPTBN1 PXN KIF5B SRSF7 NUP88 HNRNPDL
UBE2N LSM2 MAT2A KPNB1 RAB8A RALA MYBBP1A AURKA NUP155 UMPS UBE2K KPNA1 AIFM1 NOP2 PPA1 CD2BP2 EDF1 PPP2R1A AIMP2 DNM2 CSNK2B PPFIBP1 RBBP7 HSP90B2P TBC1D13
UACA CDK4 YWHAQ FAF2 ILK CHMP5 ALCAM IFIT1 SEC31A MLEC LUZP1 RPL4 COPS4 RPS11 ATP6V1A AGPS CSTB VTA1 NRDC STT3A PDCD6IP DDX49 ERAP1 KIF15 DNAJC7
NDUFV2 RPS10 LSM3 NUP205 CDC73 RPS26P11 P4HA2 PPA2 PFN1 NCAPG CSTF2 TWF1 SLC25A11 HELZ2 LGALS3BP ADD1 ILF3 SLIRP ATP6V1C1 EIF2B3 CARM1 MTA2 FAH LBR PSMC2
XPO5 SAFB CHMP4BP1 RANGAP1 FKBP4 CCN1 FAF1 LGALS3 PACSIN2 C1QBP OXCT1 CPSF6 CHTOP TPM2 ANP32E HNRNPH1 GSTO1 TRNT1 SEC23A NASP YARS2 NF2 NDUFB4 SPCS2 SART3
RPS21 COMMD10 DCTN1 SOAT1 TRIO RPL15 RPS12 SRSF3 LRRC40 PTPN1 SUB1 RPL5 UGGT1 RPL14 IFIT3 RPS24 EIF5A MCM2 ADSL TMED2 PSMA4 SNAP23 CBX3 RFC5 EIF3D
EEA1 GTPBP1 UBA52 RO60 SFXN1 HEXB GBE1 CTNNA1 RPL8 STX12 MSN SNRPD3 RANBP3 IL1B BTF3L4 EIF3M SF1 DCTN4 IFIT1B PDS5A PDLIM7 PSMD8 PITPNB SEC61A1 LAMP1
MATR3 SND1 NDUFA13 EPS15L1 RPL19 RPLP0 SUGP2 TECR PWP2 HNRNPD BRIX1 PCK2 PGM3 TSN RPS7 DCTN2 CD82 PPP1R12A AFG3L2 RAB5A FBL RSL1D1 CORO1C AARS1 ARAP1
MAP7D1 TPD52L2 POP1 EMC1 ECHS1 ASNS U2AF1 BTF3 RPN1 VDAC1 VPS35 GBF1 GBP3 SLC16A3 ATXN10 PEBP1 TXNRD1 FASTKD4 CCDC124 PRDX1 ARL3 ADAR STK4 ASAP1 HSP90AA1
DDB1 NOC2L YTHDF2 PTMA BASP1 MEAK7 RRM2 DNAJB1 HCFC1 YWHAG MMUT ST13 EIF4B CALR ACTL6A SBDS QSOX2 GHITM EPHA2 GABARAP STXBP2 KHSRP CDK12 YARS1 UBR4
HNRNPK AAK1 DYNC1LI1 PSMD4 COL6A2 ANLN CDC37 PSMA5 FRYL LMAN1 NARS1 NIBAN2 RTF2 NAPA NUCKS1 CHMP4B SRRM1 NDUFA8 HNRNPR KLC1 ZC3HAV1 ERO1A SRP72 ILKAP COPA
LMNA HMGB3 RRM1 NCEH1 TM9SF3 CAPN2 ATP5PD HMGB2 EIF4A3 RRAD BCAP31 UTRN RPL12 CNN3 GMPPB GNAS QSOX1 RCN3 PYHIN1 CKB MINPP1 FKBP3 UPF1 TMED9 CCT6A
VDAC3 WDR33 CPSF3 B2M TRIP10 RPL32 ITGAV ITGA5 TMA7B NUMA1 MRPL4 ENO1 PFN2 RPS3A GTF2F1 SMCHD1 UBE2I TCEA1 NPTN ANXA6 COASY USP47 STOM SLC35B2 DCK
CYC1 SSBP1 SCAMP3 XPO1 CAPZB RAB6A RPS28 CAPRIN1 DSP PDXK COLGALT1 TUBB2A XPNPEP1 EPRS1 PSMA7 CD2AP EEF1E1 AHCY PTPRF HACD3 ENAH SHMT2 NUP153 EIF3J CSE1L
HSD17B4 PTGR1 RTRAF EIF2B1 ACOT9 ACOT2 PRMT1 PAFAH1B3 ATL3 TIAL1 TJP1 ZYX ATP1A1 SMARCC2 RBX1 LYAR PGRMC2 TJP2 MAP2K1 RUVBL2 EIF4E SYNCRIP TXN TUBA1B SRM
ADGRE2 YWHAZ PSMC1 RAB3GAP1 EEF1G RPL3 H2AZ2 RPL10A TRA2B USP10 SKP1 EPS8 SEC16A ANXA2 CARS1 EIF4A1 TGFBI ZMPSTE24 ANXA4 PLOD1 SUPT16H ACO1 HSPA13 REEP5 KCTD12
ARHGAP18 LRP1 DPM1 RAB6D SLC2A3 CTSB TM9SF4 PTPA SEC63 USP7 RAB32 AP1G1 ARPC2 CDK1 PPME1 GOLGB1 TTLL12 VDAC2 SCRN1 CKAP5 GPD2 PPP1CA VCL DDX27 CAPZA1
PRR14L APRT JUND ADRM1 TFRC PAICS DNAJC10 RBBP4 IQGAP1 THBS1 SF3A3 ARCN1 RAB7A CSTF3 ANXA7 PLXNB2 CYB5A PSMC4 OXSR1 PGRMC1 EWSR1 HSPBP1 SGTA ACP1 SNX2
SCAF4 CALM1 NUP93 EEF1B2 NUCLEOLIN PDP1 LETM1 ANP32B ARMCX3 COPG1 QKI PHB2 FAM50A PSMA2 NMT1 ASCC2 PDCD4 CTSZ TYMS PRRC2C FAM120A PAPSS2 CTNND1 RAB23 HNRNPA3
SLC25A12 RBM39 DFFA DNAJC5 HERC4 CLPTM1 HNRNPCL1 PEA15 EEF1D ARFGEF2 COPS6 PSMG1 PCNA ACTB CNOT1 CCAR2 HSPA9 APMAP KRAS SLC1A5 APPL1 RPLP0P6 PAFAH1B1 OGDH TOMM40
RAB11B NDUFA9 TMEM43 PREP CISD2 DLST UTP14C ERLIN1 RTN4 EIF1 POFUT1 TRIM28 HEBP1 NELFCD AFDN PRKAR2A COPB1 PPP2R1B ASL MACF1 MRE11 DHX15 PSMB3 RPS2 CTNNB1
ABCF1 TOR1A INHBA SNRPD1 KPNA2 RIC8A PRPF31 DNAJC8 MDH2 PABPC1 NAA10 RAB14 NUDCD1 PSME1 PSME3 DDOST LMO7 RAB21 RBM3 SSR3 PSMD2 RRAS SH3GL1 HNRNPCL2 MTAP
STAU1 TPT1 CDC5L S100A11 ATAD3A PELP1 RNPEP SERPINB6 CRYZ AGPAT1 CDV3 YWHAB CNP ERGIC1 RIF1 EIF2B2 IFI35 CPOX RPL7A EIF4G1 DDX6 MSH2 PRPF4 TFG MYL12B
CPSF2 EIF2S1 DDX46 SH3BGRL3 ANXA2P2 YME1L1 RPSA2 LUC7L3 ILF2 PSMA1 MOB1A EIF4A2 HPF1 CCT7 PPAT HNRNPU HGS FN1 SRPK1 SSR4 ASS1 LPCAT3 UNC45A PGAM4 CUL3
CAD FXR2 RDX DIS3 AHNAK2 PFDN4 TNC IGF2BP2 CLPP RPS14 CS FDXR RPL18A MKI67 SLC16A1 GPX8 SNRPE AKR7L PPP4R2 EFHD2 SACM1L UCHL3 ELAVL1 GLT8D1 ARPC3
HBS1L NANS ALDOC TAGLN2 HNRNPA1 SUCLG2 PDXDC1 FKBP10 RPRD2 NAMPT RPL26L1 UQCRQ MIF NOP58 AHCTF1 COL6A1 VPS26C ABHD12 GMPS PAK2 GLUD1 ERLIN2 EIF3H RALY PARP1
PICALM CLTC PGM1 AHCYL1 G3BP2 ARL1 PRDX2 MTHFD1 HSPA1A RPS27L KIFBP DDT TFAM RPRD1B CALD1 RPA1 HNRNPUL2 SAE1 TMEM165 EIF3A CLDN11 STMN1 PFKP HSPH1 PDAP1
EXOSC9 HSDL2 CHORDC1 COPS8 SAMHD1 ZC3H11B PGM2 ADH5 NCDN RDH11 CKAP4 LRRFIP1 CD109 HNRNPAB NAXE BOP1 RPS15 GIPC1 PDIA6 DYNC1LI2 UCK2 OLA1 LSM14B AASDHPPT NSUN2
HSP90B1 PFKM NONO HADHB SLC25A5 PPIL4 PCNP HNRNPCL4 RPS13 PSMD11 CDKN2A PML SUCLG1 TIMM44 SEC61B VAT1L SEC22B SCAMP2 TMOD3 RPSA APEH PSMB7 EIF3C CYFIP1 TBCA
LIMA1 TARDBP HMGN2 XPO7 MT-CO2 ATP5PO TPR DPP9 RPL34 H1-0 PGAM5 PTGES3 COPS7A CLASP1 FAU TARS1 NOMO3 DNAJC9 DAP3 DENR ANP32A EIF2S3 SEH1L MNDA ATP5F1A
ACAT1 SDC4 ELP3 ATAD3B WBP11 NUCB2 SLC7A5 UFD1 OSBP SUMO1 RND3 MSH6 EBNA1BP2 WDR36 PSIP1 VIM NUDT21 SSR1 RPS3 SAR1A IARS2 PDLIM4 PRPSAP1 ARHGAP1 RTCB
CYRIB U2SURP PDLIM5 ENO2 SEPTIN11 SNRPN SARNP RABL6 DBNL ACSL1 IPO8 ST13P4 SEPTIN10 PSAP MAN1B1 CSNK2A3 CBR3 HNRNPUL1 CAPG RAB5C SNW1 GBP1 KHDRBS1 NUP133 HUWE1
TOMM34 SRP54 TRIP13 KPNA3 DYNLL1 NAA25 DDX42 FTSJ3 DDX47 THYN1 NAE1 RECQL VPS29 IGF2BP1 RPL22 PRKAR1A KIF2A RAB2A RAB3GAP2 ERC1 CACYBP SRP14 TXNDC17 GOT1 U2AF2
RPL13 NDUFB10 CAB39 TKT PSMD12 TXNDC12 HSPE1 PBK AKR7A2 FXR1 EIF3G ZNF326 ACTR2 SORD CTPS1 ANXA5 PRPF8 CMPK1 EIF4G2 UTP14A SRP9 CAV1 MAPK14 UBA6 DOHH
HNRNPA2B1 POGLUT3 TMX1 PSMA3 FKBP11 NCAPH ACOT7 PIK3C3 SLC25A1 CTNNBL1 THRAP3 LMNB1 FERMT2 NDUFS2 ARF1 USP14 SLC38A2 SRSF11 CSK TMEM214 VPS45 CSDE1 CDK6 SEC11A RPS18
ITPRIP PLOD3 ENOPH1 CNN2 NUP188 SCFD1 ISG15 ECE1 XRCC5 RBM14-RBM4 EIF3I EIF6 SLC2A1 RUVBL1 EIF1AX PSMB5 BSG EIF5B RPL29 PRPF6 CLIC4 PYGL CDK5RAP3 LPXN ATAD3C
NDUFV1 TSR1 SUN2 SRSF1 RPS6KA3 TBL3 KARS1 ACLY DNM1L NEDD4 RARS1 VPS26A MAP4 MTCH2 PDLIM1 EHD4 S100A6 FLNC TOP2A PSAT1 SCARB2 TMEM205 CUL4B PRKCI PHGDH
TP53BP1 H3C14 ACAA2 STXBP1 MAP1S FAP GAPDH HARS1 TOMM70 SF3B2 RCN2 DDX5 ELP1 SRSF9 ZC3H11A EHD2 MVP CIAO2B TWF2 GART RBM12 ZC3H15 YWHAE PPIA STIP1
POFUT2 PBXIP1 FABP5P3 PABPC4 RAP1BL NEK7 NNMT ELOB RAN TMEM33 SEPTIN9 BPNT2 RFC2 KIF11 SNX6 DCPS PDIA4 WDHD1 DBI SMNDC1 RPL23 UQCR10 PSMB8 FUS PI4K2A
CYB5R3 PCBP1 PRDX6 GNL3 DPYSL3 RRAS2 RAC1 PAFAH1B2 PPIB UAP1 SHC1 TRAPPC3 RFC1 SNX9 UBLCP1 NME1-NME2 RANBP1 PRIM2 MOGS PDHB ATP5F1B GLS SLC25A3 STAT2 BAG3
NUCB1 MYO9B ACSL3 CAMK2D LSS ME2 TUFM EIF3L RPL18 PSMB1 THOP1 AHSA1 ALDH7A1 API5 HS1BP3 SERBP1 RPLP2 RAB6C GLOD4 SLC25A18 EPHX1 H3C13 TMSB4X DIAPH1 IPO11
PALM2AKAP2 DBN1 APOL2 HSP90AB1 PRKACA HEXA ABCF3 PARP14 PYCR2 HP1BP3 NEK9 YWHAH ANXA1 PTBP1 NOMO2 SDHB GCN1 AUP1 CSRP1 NFKB1 GANAB RPS27 EIF4H CPNE3 ZPR1
BYSL EBP THOC2 PON2 CRTAP PTMS NOMO1 SNRNP70 TPM4 POLDIP3 SNRPB2 NCBP1 CAVIN1 GTF2F2 DTYMK ATP5MGL RAB1B HNRNPM ARF6 DRG1 UPP1 NME1 EPN1 SYMPK SLC2A14
ZW10 MCM5 PYGB ARHGEF2 RPL31 USO1 AP3D1 PES1 ADGRE5 LGALS1 HPCAL1 POLE3 TCOF1 DNPEP OCIAD1 RPL17 NELFB FKBP8 FKBP1C NSFL1C ATIC HSPA4 CDH2 DDX18 ZNF207
MESD STX8 FLNA AIMP1 CPSF1 RBM14 CNDP2 PRKAA1 PSMC3 COL12A1 RPL21 MYH9 SWAP70 PPP1CC RAVER1 SRSF6 H2AC8 PLIN3 UBA3 FEN1 SRRM2 MME ARHGAP17 IGF2BP3 ARL8B
WDR3 SNRPD2 SNRPA PAPSS1 RPL7 TPBG SNX1 EXOSC7 POLD1 UGP2 NAT10 SRSF5 HK2 RAB8B GSTP1 PLOD2 MAGED2 ARIH2 STOML2 MYOF SF3B4 HPRT1 TIMM50 NUP98 CNPY2
KIF23 HSPB1 AAMP RPS19 HDGFL2 AP2B1 SERPINE1 EXOSC4 RAB27A EMG1 CEBPZ CDC42 MAN2A1 CAP1 MYO1C TKFC HNRNPA1L2 ERP29 NUP107 ACAD9 UBA2 SUPV3L1 MRC2 CLIC1 ATP5PB
FARSB SUPT5H RPS15A EIF3CL DAD1 ACTR3 UHRF1 H2BC13

Study: PMC10006233
